Organism: Homo sapiens
Source: DisGeNET, all sources
Class: Mental or Behavioral Dysfunction

Score below 0.1, mostly text-mined (8):
BDNF, TEMPS, BMAL1, TPI1, ARHGEF5, TIMELESS, HAVCR1, CYCS

Disease: Hyperthymic state
UMLS: C0859021
